GO term: regulation of immune response
Species: Xenopus laevis
Database: Gene Ontology annotations
Description: Any process that modulates the frequency, rate or extent of the immune response, the immunological reaction of an organism to an immunogenic stimulus.
Identifier: GO:0050776
Parent terms: is a regulation of immune system process; is a regulation of response to stimulus
Regulates: regulates immune response
Child terms with annotated genes: immune response-regulating signaling pathway (18); regulation of adaptive immune response (8); regulation of humoral immune response (8); regulation of innate immune response (45); regulation of T-helper cell differentiation (2); negative regulation of immune response (3); positive regulation of immune response (51); regulation of antigen receptor-mediated signaling pathway (5)
Aspect: biological process
Evidence codes: IEA electronic annotation; ISA sequence alignment

Genes annotated directly (1):
- fkbp1a.L (FKBP prolyl isomerase 1A L homeolog): acts upstream of or within, ISA PMID:11341768

Genes annotated directly: acts upstream of or within, IEA (5):
cd40.S, csk.L, hcst.S, vsir.L, vsir.S

Further genes annotated to more specific terms (82):
brd4.L ifnl2.L colec11.L ifnl5.L unc93b1.L XB5776174.S XB5776174.L mapk8.L spsb3.L tlr5.L dusp22.S cfb.S cblb.L kmt5b.S c2.L cfb.L acod1.L tbk1.L tlr7.L ptx.S fucol-e.2.S tasl.L otud4.S brcc3.L traf3.L
ifnl1.S hmces.L fcn1.S acod1lb.L ifnl4.L n4bp1.L kmt5b.L klhl6.L klhl6.S XB5953580.L traf3.S lats2.L abl1.S tasl.S XB5774338.L ikbke.S dusp22.L kit.L sarm1.L pdcd1.L c8g.S dusp22a.L kit.S masp2.S masp1.S
c1s.L csnk1a1.L tlr6.L lats2.S myd88.S cptp.L ikbke.L ifi35.L c3.L ifnl9.L ripk2.S tp53bp1.L xiap.L sarm1.S tlr2.S tifa.S kmt5c.L samhd1.L cblb.S abhd8.L slc15a4.L brd4.S fucolectin-e.S tlr1.L MGC130869.L
lgr4.S ripk2.L fcn1.L XB5899881.L parp1.L gpatch3.L myd88.L
